Secondary Malignant Neoplasm Of Liver
Homo sapiens, Harmonizome dataset DisGeNET Gene-Disease Associations

Link: https://www.disgenet.org/browser/0/1/0/C0494165
Set type: disease
Association: gene-disease associations curated from genetic association studies
Measurement: genetic association by data aggregation from genome-wide association and other genetic association studies

Genes (839):
ABCB1, ABCG2, ACKR3, ACOX1, ACTB, ACTR2, ADAM12, ADAM17, ADAM9, ADARB1, ADIPOQ, AFDN, AFP, AGER, AGO2, AGR3, AGT, AGTR1, AHSA1, AICDA, AIMP2, AKT1, AKT2, ALB, ALCAM,
ALDH1A1, ALK, ALX4, AMIGO2, ANGPT1, ANGPT2, ANGPTL2, ANGPTL4, ANGPTL6, ANGPTL7, ANKRD12, ANPEP, ANXA1, ANXA2, ANXA5, APAF1, APC, APLP2, APOBEC3G, AQP4, AQP5, AR, AREG, ARHGDIB, ARHGEF2,
ARID1B, ARL2BP, ARL4C, ARMH1, ARR3, ART1, ASAH1, ASCL1, ASCL2, ASIC2, ASPN, ASS1, ATF3, ATM, ATN1, ATOH1, ATRX, AURKA, AURKB, AXL, AZGP1, AZIN2, B3GAT1, B3GNT7, BAAT,
BACE2, BAG1, BAP1, BAX, BCAM, BCL2, BCL9L, BECN1, BGN, BHLHE40, BID, BMAL1, BMI1, BMP7, BRAF, BRCA2, BRD4, BRIP1, C1QBP, C5, CA9, CADPS, CALM1, CALM2, CALM3,
CALR, CAMKMT, CAPS, CASP3, CASR, CAV1, CBX8, CCDC88A, CCKBR, CCL15, CCL2, CCL20, CCL21, CCL22, CCL25, CCL27, CCL5, CCL7, CCN1, CCND1, CCND3, CCNE1, CCNG1, CCR1, CCR2,
CCR3, CCR5, CCR6, CCR7, CD1A, CD24, CD274, CD28, CD34, CD36, CD44, CD46, CD68, CD82, CD83, CD9, CD99, CDC42, CDH1, CDK2, CDK7, CDK8, CDKN1A, CDKN2A, CDO1,
CDX2, CEACAM1, CEACAM3, CEACAM4, CEACAM5, CEACAM6, CEACAM7, CEMIP, CERS4, CFH, CFTR, CHAC1, CHGA, CHGB, CHRM3, CKB, CLDN1, CLDN2, CLDN7, CLEC4D, CLEC4M, CLEC6A, CLOCK, CLU, CNMD,
COL11A2, COL18A1, COL1A2, COMMD3-BMI1, CORO7, COXFA4L2, CPE, CRH, CRIPTO, CRIPTO3, CRK, CRP, CSF1, CSF3, CST7, CTLA4, CTNNB1, CTNND1, CTSD, CTSL, CXADR, CXCL1, CXCL10, CXCL12, CXCL16,
CXCL3, CXCL8, CXCR2, CXCR3, CXCR4, CYP1A2, CYP2B6, CYP2C19, CYP3A4, DAND5, DBNL, DCC, DCLK1, DCLK3, DCTN6, DDR1, DDR2, DDX53, DHFR, DICER1, DKK3, DLC1, DLD, DLL4, DNLZ,
DPP4, DPYD, DPYSL3, DRG1, DUSP6, DVL1, DYRK2, E2F1, EBNA1BP2, ECM1, EGF, EGFR, EIF3E, ELK3, EMX2, ENG, ENO2, ENTPD1, ENTPD5, EP300, EPCAM, EPHA2, EPHA4, EPHB1, EPHB2,
ERBB2, ERBB3, ERBB4, ERCC1, EREG, ESR1, ESR2, ESRP1, ETS1, ETV1, ETV4, EZH2, EZR, F10, F2RL1, F3, FABP3, FAS, FASLG, FASN, FBXW7, FEV, FGF13, FGF2, FGF7,
FGFR1, FGFR2, FGFR4, FGFRL1, FHIT, FLI1, FLNA, FLT1, FLT4, FN1, FOLH1, FOSL1, FOXA2, FOXM1, FPGS, FRAS1, FSD1, FSD1L, FST, FSTL1, FUS, FUT5, FUT7, FUT9, FZD6,
GAB2, GADL1, GAPDH, GAST, GATA6, GDF15, GGT1, GGTLC3, GH1, GLB1, GLG1, GLI1, GLRX3, GNA11, GNA12, GNA13, GNAQ, GNAT1, GOLPH3, GPAA1, GPC3, GPC5, GPI, GPLD1, GRAP2,
GRHL1, GRHL2, GRN, GRPR, GSN, GSTK1, GSTT1, GTF2IRD1, GZMB, H2AX, HBB, HCRTR1, HDGF, HEXIM1, HGF, HIF1A, HK2, HMGA2, HNF1A, HNF1B, HNF4A, HOXA11, HOXA7, HOXC8, HP,
HPN, HPSE, HSP90AA1, HSP90B1, HSPA5, HSPA9, HSPD1, HSPG2, IARS1, ICAM1, ID1, IDH1, IFI27, IFNB1, IFNG, IGF1, IGF1R, IGF2, IGFBP1, IGFBP2, IGFBP7, IL13, IL15, IL15RA, IL16,
IL2, IL31RA, IL32, IL33, IL6, IL9, IQGAP1, IQSEC1, ITGA2, ITGA5, ITGAL, ITGAM, ITGAV, ITGB1, ITGB2, JPH1, KCNQ1, KDM6B, KDR, KIF22, KISS1, KISS1R, KIT, KLF8, KLK3,
KLK6, KLK7, KMT2C, KNG1, KRAS, KRIT1, KRT19, KRT20, L1CAM, LAG3, LAMA5, LAMB3, LANCL1, LATS2, LCK, LCN2, LEF1, LEP, LGALS1, LGALS3, LGALS3BP, LGALS9, LIAT1, LILRB1, LIN28A,
LIPC, LOC101060233, LOX, LPAR1, LRIT1, MACC1, MAD2L1, MAGEA3, MAL2, MAP2K1, MAP2K4, MAP2K7, MAPK1, MAPK14, MAPK3, MDK, MDM2, MEN1, MET, METTL3, MFAP3L, MGMT, MIA, MICA, MIF,
MLH1, MLLT11, MME, MMP1, MMP11, MMP12, MMP13, MMP14, MMP2, MMP7, MMP9, MMRN1, MMUT, MOB1A, MOK, MPL, MPZ, MRTFA, MSC, MSH2, MSLN, MSN, MST1, MSX1, MSX2,
MT-CO1, MT-CO2, MTA1, MTDH, MTHFR, MTOR, MUC1, MUC13, MUC16, MUC2, MUC5AC, MYC, MYOG, MZF1, NAB2, NANOG, NDRG1, NDRG2, NDRG3, NEDD8, NEDD9, NEK2, NELL1, NES, NHS,
NKD1, NKX2-1, NKX2-3, NME1, NOS1, NOS2, NOTCH1, NOTCH3, NOTCH4, NPEPPS, NPR3, NPTX2, NPY, NR0B1, NR1I3, NR4A2, NRAS, NRG1, NRP1, NSG2, NTN4, NTRK1, NTRK2, NUAK1, NUP98,
OBP2A, OCLN, OGG1, OLFM4, ONECUT1, OPN1MW, OPN1MW2, OR51E1, OTUB1, P2RX7, PADI2, PADI4, PAGE4, PAM, PARG, PARP1, PAX6, PBK, PCDH10, PCNA, PCSK9, PCYT1A, PDCD1, PDE4D, PDGFC,
PDGFRB, PDHX, PDK1, PDK4, PDPN, PDX1, PEA15, PECAM1, PER1, PGR, PHPT1, PIK3CA, PIK3CB, PIK3CD, PIK3CG, PIM3, PKLR, PKM, PKN3, PLAAT4, PLAG1, PLAU, PLG, PLSCR1, PMEPA1,
PMP22, PODXL, POFUT3, POFUT4, POLDIP2, POSTN, POTEF, POU1F1, POU5F1, PPARD, PPARG, PPBP, PPFIA1, PPM1D, PPP1R2C, PPP1R3A, PPP4C, PRAME, PRB2, PRDM14, PRKAA2, PRKAR1A, PRL, PROK2, PROM1,
PROS1, PRPF31, PRRX1, PRRX2, PSAT1, PSCA, PSG2, PSMA7, PSMD10, PSMD7, PSMD9, PTCH1, PTEN, PTGDS, PTGS2, PTH, PTK2, PTK7, PTN, PTP4A3, PTPN11, PTPRF, PTTG1, PTX3, PXN,
RAB5A, RAB8A, RABEPK, RACK1, RAG2, RARB, RARRES2, RASSF1, RBBP4, RBBP6, RBM8A, RET, RHOA, RICTOR, RIGI, RMC1, RNF111, RNF19A, RNF43, ROBO1, ROBO3, RPLP0, RPS6, RPSA, RRM1,
RRM2B, RTN3, RUNX1T1, RUNX2, RUNX3, S100A1, S100A4, S100A6, S100B, S1PR1, SAFB, SASH1, SATB2, SCIN, SCN10A, SCO2, SDC2, SELE, SEMA3F, SEMA5A, SERPINA10, SERPINA3, SERPINA5, SERPINB2, SERPINE1,
SERPINF1, SETD2, SGCB, SHCBP1, SHOC2, SIRT1, SIRT3, SLC12A9, SLC17A5, SLC1A5, SLC20A1, SLC25A37, SLC26A4, SLC2A1, SLC37A1, SLC4A9, SLC5A5, SLC60A1, SLC6A2, SLC9A9, SLCO1B3, SLCO6A1, SLIT2, SMAD2, SMAD4,
SMAD7, SMC1A, SMOC2, SMPD1, SMR3B, SMUG1, SMURF1, SNAI1, SNCG, SOX10, SOX2, SOX3, SOX6, SP1, SPANXA1, SPANXA2, SPARC, SPARCL1, SPART, SPG7, SPINK1, SPINK6, SPON2, SPP1, SRC,
SRGN, SST, SSTR2, ST6GAL1, STAT3, STAT6, STK11, STMN1, STS, SULF2, SUSD2, SYT13, SYT7, TAB3, TAC1, TACSTD2, TBC1D9, TBL1XR1, TBX4, TCF21, TEK, TENM1, TENM4, TFCP2, TFEB,
TFPI2, TG, TGFB1, TGFB1I1, TGFBR1, TGFBR2, TGM2, THBS1, THPO, TIAM1, TICAM2, TIMP1, TIMP2, TIMP3, TLR2, TLR4, TLR9, TM4SF1, TM4SF4, TMED7, TMED7-TICAM2, TMEFF2, TMEM238L, TMSB10, TMSB4X,
TNC, TNF, TNFRSF10A, TNFRSF10B, TNFRSF14, TNFRSF1B, TNFRSF6B, TNFSF10, TNFSF14, TNNI3, TOMM34, TP53, TP63, TPD52, TPO, TRAF4, TRAPPC3, TRAPPC9, TRIM13, TRIM29, TRIM59, TSPAN8, TSPO, TTF1, TUBB3,
TUSC3, TWIST1, TYMP, TYMS, U2AF2, UBE2C, UCHL1, UGT1A1, ULK1, UMPS, UPP1, USP22, USP6, USP9X, VCAM1, VEGFA, VIM, VSIR, VTA1, VWA2, WASF2, WDR20, WDR82, WEE1, WIF1,
WNT2, WNT3A, WNT5A, WNT6, YAP1, YBX1, YES1, ZBTB16, ZEB1, ZEB2, ZFP57, ZKSCAN3, ZNF217, ZNRD2
